Life stage: L3 larva Ce (part 1 of 2)
Species: Caenorhabditis elegans
Database: WormBase development annotations
Description: The third stage larva. At 25 Centigrade, it ranges 32.5-40 hours after fertilization, 18.5-26 hours after hatch.
Identifier: WBls:0000035
Parent terms: is a L3; part of larva Ce

Genes expressed at this stage (1007):
- 21ur-1: WBPaper00031962
- aap-1: WBPaper00005614; WBPaper00062527
- abce-1: WBPaper00024370
- abf-1: WBPaper00005130
- abf-2: WBPaper00005130
- abl-1 (F-actin binding domain-containing protein;Tyrosine-protein kinase;Tyrosine-protein kinase abl-1): WBPaper00024301
- ace-2: WBPaper00006040
- ace-3: WBPaper00006040
- acn-1: WBPaper00006295; WBPaper00026763
- acr-2: WBPaper00035548; WBPaper00037700
- acr-23: WBPaper00044071
- acr-5: WBPaper00003757
- acs-3: WBPaper00037667
- act-1: WBPaper00006218; WBPaper00035977
- act-2: WBPaper00027028
- act-5: WBPaper00025171
- adbp-1: WBPaper00032169
- adr-1: WBPaper00005596
- adt-2: WBPaper00038069
- aex-3: WBPaper00026926
- aex-4 (t-SNARE protein aex-4): WBPaper00032261
- age-1 (Phosphatidylinositol 3-kinase age-1): WBPaper00062527
- agr-1: WBPaper00030960
- ahr-1: WBPaper00013450
- aipl-1: WBPaper00038403
- alg-1 (Protein argonaute-1): WBPaper00034755; WBPaper00040911
- alg-2: WBPaper00040911
- alg-5: WBPaper00051404; WBPaper00065028
- alkb-8: WBPaper00055476
- alp-1: WBPaper00026945; WBPaper00032968
- alr-1: WBPaper00025052; WBPaper00029055; WBPaper00038207
- aman-2: WBPaper00027768
- anc-1: WBPaper00005468
- ant-1.1: WBPaper00031899; WBPaper00033159
- ant-1.2 (ADP/ATP translocase): WBPaper00031899
- ant-1.3: WBPaper00031899
- apl-1: WBPaper00000873; WBPaper00005281; WBPaper00029072
- app-1: WBPaper00004924
- apr-1: WBPaper00003991
- apx-1 (Anterior pharynx in excess protein 1;Delta-like protein;EGF-like domain-containing protein): WBPaper00006450; WBPaper00034675
- aqp-8: WBPaper00030881
- arf-1: WBPaper00024631
- arf-5: WBPaper00024631
- arf-6: WBPaper00024631
- arg-1: WBPaper00034675
- ari-1.1: WBPaper00027075
- asah-2: WBPaper00005230
- asb-1: WBPaper00028999
- asb-2 (ATP synthase F(0) complex subunit B2, mitochondrial): WBPaper00028999
- asfl-1: WBPaper00032922
- asp-1: WBPaper00004299
- ast-1: WBPaper00027206; WBPaper00029055
- atg-13: WBPaper00005281; WBPaper00033109
- atx-2: WBPaper00004612
- atx-3: WBPaper00029047
- B0507.1: WBPaper00033118
- bam-2: WBPaper00006123
- bar-1: WBPaper00003200; WBPaper00024331; WBPaper00045644
- bca-1: WBPaper00035283
- bca-2: WBPaper00035283
- bcmo-1: WBPaper00034663
- bec-1: WBPaper00026705
- bed-3: WBPaper00053777
- bir-1: WBPaper00005345
- bli-3: WBPaper00004841
- bli-5 (Kunitz-type protein bli-5): WBPaper00027125
- blmp-1: WBPaper00029055; WBPaper00045431
- bre-1: WBPaper00027362
- bro-1: WBPaper00030954; WBPaper00031355
- bus-12: WBPaper00037686
- bus-2: WBPaper00037686
- bus-4: WBPaper00037686
- C09D4.1: WBPaper00025169
- C38H2.2: WBPaper00027670
- cacn-1 (Splicing factor Cactin): WBPaper00035978; WBPaper00036215
- cah-4 (Alpha-carbonic anhydrase domain-containing protein): WBPaper00035094; WBPaper00037599
- calu-1: WBPaper00065201
- cam-1: WBPaper00003851
- cas-1: WBPaper00041203
- casy-1: WBPaper00031647
- catp-5 (Cation-transporting ATPase;Cation-transporting ATPase catp-5): WBPaper00035239
- cav-1: WBPaper00030848
- cbp-1: WBPaper00045253
- cbs-1: WBPaper00040626
- ccf-1: WBPaper00026675
- ccpp-1: WBPaper00040278
- cct-1: WBPaper00002985
- cct-7: WBPaper00036215
- cdc-37: WBPaper00036215
- cdc-48.1: WBPaper00027630
- cdc-48.2: WBPaper00027630
- cdd-1: WBPaper00005385
- cdd-2: WBPaper00005385
- cdh-4: WBPaper00031584
- cdl-1: WBPaper00005142
- cdr-1 (CaDmium Responsive): WBPaper00005560
- cdt-1: WBPaper00062527
- ced-10: WBPaper00029000
- ced-3: WBPaper00029147
- ceh-10: WBPaper00001346; WBPaper00029055
- ceh-13: WBPaper00005911; WBPaper00029055; WBPaper00032330
- ceh-16: WBPaper00027076; WBPaper00034732
- ceh-2: WBPaper00005973; WBPaper00029055
- ceh-22: WBPaper00002011; WBPaper00027082
- ceh-28: WBPaper00029055; WBPaper00031358
- ceh-30: WBPaper00031298; WBPaper00031299
- ceh-34: WBPaper00029055; WBPaper00033137
- ceh-36: WBPaper00006146; WBPaper00029055
- ceh-37: WBPaper00006146; WBPaper00029055
- ceh-38: WBPaper00003098; WBPaper00029055
- ceh-6: WBPaper00004617; WBPaper00029055
- cep-1: WBPaper00031605
- cest-17: WBPaper00024505
- cfi-1: WBPaper00005226
- cgh-1: WBPaper00004905
- cgr-1: WBPaper00026855
- chat-1: WBPaper00037899
- che-7: WBPaper00034741
- chk-2: WBPaper00004525
- chkr-2: WBPaper00004525
- chn-1: WBPaper00006537; WBPaper00024334
- cho-1: WBPaper00030822
- chs-1: WBPaper00004881
- cht-1: WBPaper00005166
- chup-1: WBPaper00040950
- chw-1: WBPaper00047137
- cid-1: WBPaper00027660
- cki-1: WBPaper00003201; WBPaper00006027
- cki-2: WBPaper00034720
- cle-1 (Collagen alpha-1(XVIII) chain;Endostatin domain-containing protein;Fibronectin type-III domain-containing protein): WBPaper00004615
- clec-160: WBPaper00054897
- clec-38: WBPaper00031828
- clec-60 (VWFA domain-containing protein): WBPaper00027722
- clh-4: WBPaper00003797
- clk-1: WBPaper00006240
- clk-2: WBPaper00004941
- cln-3.1: WBPaper00027030
- cnb-1: WBPaper00005483; WBPaper00024454
- cng-1 (Cyclic nucleotide-binding domain-containing protein): WBPaper00025017
- cng-3: WBPaper00024571
- cnp-2: WBPaper00031989
- cnp-3: WBPaper00031862
- cnx-1: WBPaper00026928
- cof-2: WBPaper00024680
- cog-1: WBPaper00041778; WBPaper00056194
- coh-1: WBPaper00005937
- col-12 (Cuticle collagen 12): WBPaper00002512
- col-121: WBPaper00024920
- col-14: WBPaper00002512
- col-41: WBPaper00046492
- col-43: WBPaper00025069
- coq-8 (Atypical kinase coq-8, mitochondrial): WBPaper00027036
- cpi-2 (Cystatin cpi-2): WBPaper00024997; WBPaper00027761
- cpin-1: WBPaper00024997
- cpl-1: WBPaper00005099; WBPaper00027761
- cpna-2
- cpr-1: WBPaper00003232; WBPaper00003671
- cpz-1: WBPaper00004821; WBPaper00006379; WBPaper00027761
- crh-2 (CREB homolog crh-2): WBPaper00042262
- crml-1 (CARMIL pleckstrin homology domain-containing protein): WBPaper00032941
- crn-1: WBPaper00005978
- crt-1: WBPaper00004858; WBPaper00004880
- csb-1: WBPaper00005346
- csk-1: WBPaper00032904
- csp-3: WBPaper00032164
- csq-1: WBPaper00004468
- csr-1: WBPaper00035270
- cul-2: WBPaper00003829
- cul-4: WBPaper00005912
- cuti-1: WBPaper00033062
- cwn-1 (Protein Wnt-1): WBPaper00001743; WBPaper00027140; WBPaper00028436
- cwn-2: WBPaper00001743; WBPaper00028436; WBPaper00035405
- cyb-1: WBPaper00035305
- cyb-3: WBPaper00035305
- cye-1: WBPaper00005708
- cyn-16: WBPaper00005232
- cyn-4: WBPaper00024263
- cyn-5: WBPaper00005482
- cyn-8: WBPaper00003528
- cyp-35A3: WBPaper00029387
- cysl-1: WBPaper00040881
- daao-1: WBPaper00040844
- dab-1: WBPaper00006219
- daf-12: WBPaper00004422; WBPaper00024654
- daf-16: WBPaper00027062; WBPaper00027076; WBPaper00029055
- daf-18: WBPaper00026795; WBPaper00027108; WBPaper00041458
- daf-19: WBPaper00029055; WBPaper00037652
- daf-2: WBPaper00040492
- daf-22: WBPaper00032517
- daf-28: WBPaper00005807
- daf-31: WBPaper00045886
- daf-36: WBPaper00027186
- daf-37: WBPaper00041157
- daf-4: WBPaper00024510
- daf-6 (SSD domain-containing protein): WBPaper00025237
- daf-7: WBPaper00002600
- daf-8: WBPaper00035610
- daf-9: WBPaper00005054; WBPaper00005086; WBPaper00006519
- dat-1: WBPaper00031346
- daz-1: WBPaper00003942; WBPaper00004290; WBPaper00024625
- dbl-1 (Protein dbl-1): WBPaper00003401; WBPaper00003454
- dcs-1: WBPaper00006128
- ddo-1: WBPaper00040844
- ddo-2: WBPaper00040844
- ddo-3 (D-aspartate oxidase 3): WBPaper00040844; WBPaper00055548
- ddx-23: WBPaper00048898
- deg-3: WBPaper00002167
- del-1: WBPaper00003757; WBPaper00050214; WBPaper00051453
- dgn-1: WBPaper00027321
- dhp-2: WBPaper00004552
- dhs-21: WBPaper00005281; WBPaper00038308
- dhs-23: WBPaper00029387
- die-1: WBPaper00004781; WBPaper00029055; WBPaper00041778
- dif-1: WBPaper00002188
- dig-1 (Mesocentin): WBPaper00028377
- dim-1: WBPaper00005804
- din-1: WBPaper00005281; WBPaper00024451
- div-1: WBPaper00054520
- dkf-1: WBPaper00027322
- dkf-2: WBPaper00035080
- dma-1: WBPaper00040470
- dmd-3: WBPaper00031953; WBPaper00066894
- dna-2: WBPaper00005745
- dop-1: WBPaper00006180
- dop-2: WBPaper00006180
- dpy-11 (Thioredoxin-related transmembrane protein 1): WBPaper00005177
- dpy-13: WBPaper00002512
- dpy-22: WBPaper00005281; WBPaper00025050
- dpy-31: WBPaper00024637
- dpy-5: WBPaper00027361
- dpy-7 (Cuticle collagen dpy-7): WBPaper00002512; WBPaper00002736; WBPaper00005815; 1 more
- dre-1: WBPaper00029151
- drh-3 (Helicase ATP-binding domain-containing protein): WBPaper00031021; WBPaper00035270
- drr-2: WBPaper00036246
- dsc-4: WBPaper00006232
- dsl-1: WBPaper00006450
- dss-1: WBPaper00031869
- dyb-1 (Dystrobrevin-1): WBPaper00004614
- dyf-11 (TRAF3-interacting protein 1): WBPaper00031375
- dyf-6: WBPaper00027360
- dyn-1 (Dynamin): WBPaper00002892; WBPaper00027659
- eaf-1: WBPaper00040146
- eak-7: WBPaper00036472
- eat-20 (Abnormal pharyngeal pumping eat-20): WBPaper00003907
- ect-2: WBPaper00026774
- eff-1: WBPaper00005122; WBPaper00025022
- efl-3: WBPaper00038399
- efn-4: WBPaper00005631
- egl-13: WBPaper00029055; WBPaper00042262
- egl-15: WBPaper00005281; WBPaper00013448; WBPaper00024207; 1 more
- egl-17: WBPaper00003579; WBPaper00013312
- egl-18: WBPaper00005609; WBPaper00006429; WBPaper00029055; 2 more
- egl-20: WBPaper00027140; WBPaper00028436
- egl-26: WBPaper00005103
- egl-27: WBPaper00003578
- egl-30: WBPaper00006314
- egl-4: WBPaper00004562; WBPaper00005774
- egl-46: WBPaper00045993
- egl-5: WBPaper00001767; WBPaper00003426; WBPaper00029055; 1 more
- egl-9: WBPaper00056812
- ego-1: WBPaper00025208; WBPaper00035270
- ekl-1: WBPaper00035270
- ell-1: WBPaper00040146
- elo-2: WBPaper00005728
- elp-1: WBPaper00032363
- elt-2: WBPaper00003129; WBPaper00029055
- elt-3: WBPaper00003515; WBPaper00029055
- elt-4: WBPaper00006178
- emb-9: WBPaper00002813
- ent-1: WBPaper00024337
- ent-2: WBPaper00024337
- enu-3.1 (ENhancer of Uncoordination): WBPaper00038105
- eor-1: WBPaper00024373; WBPaper00037946
- eor-2: WBPaper00024373
- epg-8: WBPaper00037833
- epi-1: WBPaper00006014; WBPaper00027758
- eps-8: WBPaper00024614; WBPaper00032244
- erm-1: WBPaper00024233
- ets-4: WBPaper00029055; WBPaper00037624
- ets-5: WBPaper00004512; WBPaper00029055
- evl-20: WBPaper00005256
- exc-5: WBPaper00005032
- exoc-7: WBPaper00040841
- F53F1.4: WBPaper00056939
- far-7: WBPaper00005754; WBPaper00035306
- fasn-1: WBPaper00038364
- fat-3: WBPaper00005757
- fat-5: WBPaper00027749
- fat-6: WBPaper00027749
- fat-7: WBPaper00027749
- fax-1: WBPaper00026828; WBPaper00029055
- fbf-1: WBPaper00005265
- fbl-1: WBPaper00024610; WBPaper00026765
- feh-1: WBPaper00005169
- fem-1: WBPaper00002504
- fem-3: WBPaper00001053
- fhod-1: WBPaper00041258
- fkb-3: WBPaper00029155
- fkb-4: WBPaper00029155
- fkb-5: WBPaper00029155
- fkb-6: WBPaper00030836
- fkh-10: WBPaper00005730
- fkh-6: WBPaper00005730; WBPaper00006485; WBPaper00055988
- fkh-7: WBPaper00005730; WBPaper00042262
- fkh-8: WBPaper00005730
- fkh-9: WBPaper00005730; WBPaper00042262
- flcn-1: WBPaper00042236
- flh-2: WBPaper00032187
- fli-1: WBPaper00030927; WBPaper00031889
- fln-2: WBPaper00039984
- flr-1: WBPaper00003219
- flr-4: WBPaper00025117
- fmi-1: WBPaper00037648
- fog-1: WBPaper00029090
- fog-3: WBPaper00004256
- fos-1: WBPaper00029055; WBPaper00031111
- fox-1: WBPaper00003390
- fozi-1: WBPaper00028855
- fre-1: WBPaper00006128
- frm-1: WBPaper00038274
- ftn-1: WBPaper00031227
- ftn-2: WBPaper00031227
- ftt-2: WBPaper00002793
- fut-1: WBPaper00029194
- fut-2: WBPaper00005523
- gad-1: WBPaper00003128
- gakh-1 (Protein kinase domain-containing protein): WBPaper00053550
- gap-3: WBPaper00032198
- gar-3: WBPaper00006062
- gck-3: WBPaper00036434
- gcs-1: WBPaper00006024
- gei-8: WBPaper00042128
- gem-1 (MFS domain-containing protein): WBPaper00005281; WBPaper00032439
- gem-4: WBPaper00006177
- ger-1: WBPaper00027362; WBPaper00029055
- ges-1: WBPaper00001695; WBPaper00002234
- gfi-3: WBPaper00037671
- gld-1: WBPaper00002610
- glf-1: WBPaper00026629; WBPaper00035194
- glh-1: WBPaper00001822
- glo-1: WBPaper00025094
- glp-1: WBPaper00001180; WBPaper00001941
- glt-1: WBPaper00030901
- glt-3: WBPaper00030901
- glt-7: WBPaper00030901
- gly-12: WBPaper00003352
- gly-13: WBPaper00003352
- gly-14: WBPaper00003352
- gly-15: WBPaper00005030
- gly-19: WBPaper00005030
- gly-2: WBPaper00005377
- gmd-2: WBPaper00027362
- gob-1: WBPaper00026837
- gon-14 (HAT C-terminal dimerization domain-containing protein): WBPaper00026963
- gos-28: WBPaper00034768
- gpa-12: WBPaper00006266
- gpa-3 (Guanine nucleotide-binding protein alpha-3 subunit): WBPaper00002707
- gpb-1: WBPaper00002525
- gpd-1: WBPaper00001143
- gpd-3: WBPaper00001143; WBPaper00027758
- gpd-4: WBPaper00001143
- gpla-1: WBPaper00035174
- grh-1: WBPaper00006017
- grk-2 (G protein-coupled receptor kinase 2): WBPaper00013467
- gro-1: WBPaper00004884
- gsa-1: WBPaper00002824
- gsp-2: WBPaper00005980
- gsp-4: WBPaper00005831
- gsr-1: WBPaper00042271
- gst-4: WBPaper00005888
- gstk-1: WBPaper00035091
- gstk-2: WBPaper00035091
- gsto-1: WBPaper00031042
- gtr-1: WBPaper00042213
- guk-1: WBPaper00036215
- gvd-1: WBPaper00066528
- ham-2: WBPaper00003422
- hbl-1: WBPaper00003392; WBPaper00005909; WBPaper00029055
- hcf-1: WBPaper00032232
- hda-1: WBPaper00005214
- henn-1: WBPaper00041020; WBPaper00041329
- hgrs-1: WBPaper00026641
- hil-1: WBPaper00005366
- him-3: WBPaper00003675
- him-4: WBPaper00002319; WBPaper00061299
- his-71: WBPaper00028342
- his-72: WBPaper00028342
- hlh-10: WBPaper00004937
- hlh-12: WBPaper00030804
- hlh-13: WBPaper00045920; WBPaper00045923
- hlh-17: WBPaper00026651; WBPaper00031917
- hlh-2: WBPaper00002826; WBPaper00039950
- hlh-25: WBPaper00048624
- hlh-28: WBPaper00029063
- hlh-29: WBPaper00029063
- hlh-3: WBPaper00053860
- hlh-8 (Twist-related protein): WBPaper00003174
- hmg-1.2: WBPaper00003453
- hmr-1 (Cadherin-related hmr-1): WBPaper00005031
- hop-1: WBPaper00005564
- hpk-1: WBPaper00053206
- hpl-2: WBPaper00005176
- hrg-1: WBPaper00031703; WBPaper00037674
- hrg-3: WBPaper00038456
- hrg-4 (Heme transporter hrg-4): WBPaper00036738
- hrpr-1 (RRM domain-containing protein): WBPaper00024309
- hse-5: WBPaper00006471
- hsp-16.20: WBPaper00005740
- hsp-16.21: WBPaper00005740
- hsp-4: WBPaper00027660
- hsp-43: WBPaper00004245
- hsp-6 (Heat shock protein hsp-6): WBPaper00024269
- hsp-90: WBPaper00024680
- hst-2: WBPaper00006471; WBPaper00024916
- hst-6: WBPaper00006471
- htz-1: WBPaper00032180
- hyl-2: WBPaper00033113
- icd-1: WBPaper00006037
- icl-1: WBPaper00040150; WBPaper00049478
- ida-1: WBPaper00004518; WBPaper00013484
- ifa-1 (Intermediate filament protein A;Intermediate filament protein ifa-1): WBPaper00006137
- ifa-4: WBPaper00006137
- ifb-1: WBPaper00006137; WBPaper00006428
- ifc-2: WBPaper00005492
- ife-1: WBPaper00004940
- ife-2: WBPaper00029088; WBPaper00036364
- ife-4: WBPaper00024654
- iff-1 (Eukaryotic translation initiation factor 5A;Eukaryotic translation initiation factor 5A-1;Translation elongation factor IF5A C-terminal domain-containing protein): WBPaper00006466
- iff-2: WBPaper00005281; WBPaper00006466
- igcm-2
- ina-1: WBPaper00002850; WBPaper00030828
- ing-3: WBPaper00032356
- ins-18: WBPaper00004209; WBPaper00004623; WBPaper00041178
- ins-6: WBPaper00004623; WBPaper00038179
- ints-6: WBPaper00028418
- inx-1: WBPaper00034741
- inx-10: WBPaper00005286
- inx-19: WBPaper00029404
- inx-3: WBPaper00005286; WBPaper00005835
- inx-5: WBPaper00005286
- inx-6: WBPaper00005996
- ipgm-1: WBPaper00024424
- ipla-1: WBPaper00031898
- ire-1: WBPaper00024285
- isw-1: WBPaper00027681
- itsn-1: WBPaper00031112; WBPaper00031546
- itx-1: WBPaper00037763
- jnk-1: WBPaper00004889
- jud-4: WBPaper00031371
- kal-1: WBPaper00005138; WBPaper00005236
- kat-1: WBPaper00027085
- kgb-1: WBPaper00046151
- kin-19: WBPaper00037838
- kin-2: WBPaper00001250
- kin-20: WBPaper00024931; WBPaper00059048
- kin-23 (pseudo): WBPaper00003205
- kin-29: WBPaper00005098
- kin-30: WBPaper00003205
- kin-32: WBPaper00005281; WBPaper00031545
- klf-1 (Kruppel-like factor 1): WBPaper00032071
- klf-3 (Kruppel-like factor 3): WBPaper00033136; WBPaper00039810; WBPaper00042349
- klo-1: WBPaper00037943
- klo-2: WBPaper00037943
- klp-15: WBPaper00025098
- klp-16: WBPaper00025098
- klp-18: WBPaper00006197
- klp-3: WBPaper00002848
- kri-1: WBPaper00027158
- kynu-1: WBPaper00056854
- lad-2: WBPaper00031430
- laf-1 (ATP-dependent RNA helicase laf-1): WBPaper00033079
- lag-1: WBPaper00061641
- lag-2: WBPaper00006450
- lam-3: WBPaper00006014
- lars-2: WBPaper00005281; WBPaper00005659
- lat-1: WBPaper00024348; WBPaper00035406
- lat-2: WBPaper00035406
- lbp-5: WBPaper00039781
- lect-2: WBPaper00050252
- lep-5: WBPaper00056551
- let-19: WBPaper00024228; WBPaper00025050
- let-2: WBPaper00002813
- let-23: WBPaper00002436; WBPaper00003566; WBPaper00038525; 1 more
- let-363: WBPaper00005456
- let-381: WBPaper00005730
- let-60: WBPaper00003049; WBPaper00026926; WBPaper00065908
- let-607: WBPaper00029055; WBPaper00042253
- let-7: WBPaper00003929; WBPaper00004399; WBPaper00004927; 9 more
- let-70 (Ubiquitin-conjugating enzyme E2 2): WBPaper00002501
- let-721: WBPaper00035219
- let-765: WBPaper00036029
- let-767: WBPaper00006204; WBPaper00031657
- lev-11: WBPaper00004944; WBPaper00005168
- lfe-2: WBPaper00003017
- lgg-2: WBPaper00036347
- lim-8: WBPaper00030924
- lin-10: WBPaper00003566; WBPaper00060988
- lin-11: WBPaper00004906; WBPaper00029055
- lin-12: WBPaper00001180; WBPaper00002277; WBPaper00003203; 1 more
- lin-13: WBPaper00004202
- lin-14 (Protein lin-14): WBPaper00001137; WBPaper00001468; WBPaper00004497
- lin-15B: WBPaper00037946
- lin-17: WBPaper00002543; WBPaper00045644
- lin-2: WBPaper00060988
- lin-26: WBPaper00006399
- lin-28: WBPaper00005159; WBPaper00050411
- lin-29: WBPaper00002521; WBPaper00003403; WBPaper00029055; 2 more
- lin-3: WBPaper00001573; WBPaper00006370; WBPaper00038525; 2 more
- lin-31: WBPaper00003078; WBPaper00029055
- lin-32: WBPaper00004324
- lin-37: WBPaper00028753
- lin-39: WBPaper00001767; WBPaper00003007; WBPaper00027035; 3 more
- lin-4 (ncRNA): WBPaper00005825; WBPaper00026854; WBPaper00032329; 4 more
- lin-41: WBPaper00027076; WBPaper00042278
- lin-42: WBPaper00003729; WBPaper00006412
- lin-44: WBPaper00028436; WBPaper00030926; WBPaper00056155
- lin-46: WBPaper00061895
- lin-49: WBPaper00003938
- lin-54: WBPaper00027683; WBPaper00028753
- lin-56: WBPaper00037906
- lin-59: WBPaper00003938
- lin-61: WBPaper00029251
- lin-7: WBPaper00002436; WBPaper00060988
- lis-1: WBPaper00004895
- lit-1: WBPaper00024491; WBPaper00036215
- lnkn-1: WBPaper00046064
- lnp-1: WBPaper00031526
- lon-1: WBPaper00005152; WBPaper00005325
- lon-2: WBPaper00029002
- lon-3: WBPaper00005272; WBPaper00005680
- lon-8: WBPaper00029198
- lpr-1: WBPaper00032973
- lron-1: WBPaper00040470
- lrp-1: WBPaper00003399
- lsy-2 (Zinc finger protein lsy-2): WBPaper00027031; WBPaper00029055
- lsy-22: WBPaper00036225
- lsy-6 (ncRNA): WBPaper00041778
- ltd-1: WBPaper00005491
- mab-10: WBPaper00040121
- mab-3: WBPaper00004324; WBPaper00066894
- mab-5: WBPaper00001106; WBPaper00029055; WBPaper00037946
- mab-7: WBPaper00031131
- maco-1: WBPaper00038258
- madd-2: WBPaper00036484
- madd-4: WBPaper00040335
- magi-1: WBPaper00032939
- mau-2: WBPaper00024594
- max-2: WBPaper00028729
- mbk-1: WBPaper00005756
- mbl-1: WBPaper00032367
- mboa-7: WBPaper00031342
- mca-3: WBPaper00029172
- mce-1 (Methylmalonyl-CoA epimerase, mitochondrial): WBPaper00025019
- mcm-7: WBPaper00062527
- mcp-1: WBPaper00038353
- mct-4
- mdl-1: WBPaper00003190; WBPaper00029055
- mdt-15: WBPaper00027365
- mec-15: WBPaper00035070
- mec-8: WBPaper00005568
- mef-2: WBPaper00004244
- mel-28: WBPaper00028456
- mel-46: WBPaper00034647
- mep-1: WBPaper00005338; WBPaper00029055; WBPaper00036215
- mes-4: WBPaper00005301
- metl-13: WBPaper00024333
- mfb-1: WBPaper00024548
- mib-1: WBPaper00053831
- mif-1: WBPaper00005003
- mif-2: WBPaper00005003
- mif-3: WBPaper00005003
- mig-13: WBPaper00037965; WBPaper00051453
- mig-14: WBPaper00031356
- mig-15: WBPaper00005218
- mig-2: WBPaper00035457
- mig-22: WBPaper00024879
- mig-32: WBPaper00032908
- mig-38: WBPaper00041230
- mig-5: WBPaper00028396
- mig-6: WBPaper00037071
- mir-1: WBPaper00004927; WBPaper00005825; WBPaper00032329
- mir-124: WBPaper00005825; WBPaper00035973; WBPaper00042278
- mir-228: WBPaper00005825; WBPaper00005932; WBPaper00032329; 1 more
- mir-229: WBPaper00005825; WBPaper00005879; WBPaper00042278
- mir-233: WBPaper00005825
- mir-236: WBPaper00005825; WBPaper00005932; WBPaper00032329; 1 more
- mir-237: WBPaper00005825; WBPaper00026854; WBPaper00032329; 2 more
- mir-238: WBPaper00005825; WBPaper00005879; WBPaper00032329; 1 more
- mir-241: WBPaper00005825; WBPaper00026780; WBPaper00026781; 5 more
- mir-247: WBPaper00005825; WBPaper00032329; WBPaper00032927; 1 more
- mir-249: WBPaper00032927; WBPaper00042131; WBPaper00042278
- mir-34: WBPaper00004927; WBPaper00005825; WBPaper00042278
- mir-42 (ncRNA): WBPaper00004927; WBPaper00005825; WBPaper00032188; 2 more
- mir-43: WBPaper00004927; WBPaper00005825; WBPaper00032188
- mir-44: WBPaper00004927; WBPaper00005825; WBPaper00032188; 2 more
- mir-45: WBPaper00004927; WBPaper00005825; WBPaper00032329
- mir-48 (ncRNA): WBPaper00005825; WBPaper00026780; WBPaper00026854; 4 more
- mir-51: WBPaper00005825; WBPaper00032329; WBPaper00036127; 1 more
- mir-52: WBPaper00004927; WBPaper00004928; WBPaper00005825; 1 more
- mir-53: WBPaper00005825; WBPaper00032329; WBPaper00036127
- mir-54: WBPaper00005825; WBPaper00032329; WBPaper00032927; 2 more
- mir-55: WBPaper00005825; WBPaper00032927; WBPaper00036127; 1 more
- mir-56: WBPaper00005825; WBPaper00032329; WBPaper00032927; 2 more
- mir-57 (ncRNA): WBPaper00005825; WBPaper00032329; WBPaper00037133; 1 more
- mir-60: WBPaper00004928; WBPaper00005825; WBPaper00032329; 1 more
- mir-61: WBPaper00005825; WBPaper00032329; WBPaper00032927; 1 more
- mir-64: WBPaper00005825
- mir-65: WBPaper00005825
- mir-71: WBPaper00005825; WBPaper00032329; WBPaper00040326; 2 more
- mir-80: WBPaper00004928; WBPaper00005825; WBPaper00032329; 1 more
- mir-84: WBPaper00004927; WBPaper00005825; WBPaper00025025; 6 more
- misc-1: WBPaper00038273
- mlt-7: WBPaper00033104
- mml-1: WBPaper00031002
- mog-2: WBPaper00038354
- mog-3: WBPaper00036278
- mom-2: WBPaper00028436; WBPaper00038522
- mrg-1: WBPaper00005292; WBPaper00028985
- mrp-1: WBPaper00002619
- mrp-4: WBPaper00028447
- msra-1 (peptide-methionine (S)-S-oxide reductase): WBPaper00035203
- mtd-1: WBPaper00005559
- mtm-1: WBPaper00035284; WBPaper00038317
- mua-6: WBPaper00005492; WBPaper00006210
- mxl-1 (Max-like protein 1): WBPaper00003190
- mxl-2: WBPaper00031002
- myo-1: WBPaper00001014
- myo-2: WBPaper00001014
- nab-1: WBPaper00028874
- nac-1: WBPaper00005726
- nac-2 (Sodium-dependent high-affinity dicarboxylate transporter 2): WBPaper00006504
- nac-3: WBPaper00005726
- nas-36 (Zinc metalloproteinase nas-36): WBPaper00024242
- nas-37: WBPaper00024242; WBPaper00024579; WBPaper00026763
- nas-4: WBPaper00006254; WBPaper00029055
- nck-1: WBPaper00038275
- ncr-1: WBPaper00024550
- ncr-2: WBPaper00024550
- nep-1: WBPaper00026731
- nfm-1: WBPaper00005281; WBPaper00024233
- nfya-1: WBPaper00029055; WBPaper00030771
- nfya-2: WBPaper00030771
- nfyb-1: WBPaper00030771
- nfyc-1: WBPaper00029055; WBPaper00030771
- nhr-2: WBPaper00002779
- nhr-206: WBPaper00029055; WBPaper00036257
- nhr-207: WBPaper00029055; WBPaper00036257
- nhr-208: WBPaper00029055; WBPaper00036257
- nhr-23: WBPaper00002103; WBPaper00006412
- nhr-25: WBPaper00006412; WBPaper00024419; WBPaper00024664
- nhr-40: WBPaper00028428
- nhr-41: WBPaper00006412; WBPaper00029055
- nhr-48: WBPaper00006412
- nhr-6 (Nuclear hormone receptor family member nhr-6): WBPaper00002103; WBPaper00006412
- nhr-60: WBPaper00030774
- nhr-67: WBPaper00006412; WBPaper00029055; WBPaper00029327; 2 more
- nhr-69 (Nuclear hormone receptor family member nhr-69): WBPaper00006412; WBPaper00040812
- nhr-85: WBPaper00006412
- nipi-4: WBPaper00040946
- nlg-1: WBPaper00046504
- nlp-12: WBPaper00027213
- nlp-26: WBPaper00059670
- nlr-1: WBPaper00037763
- nob-1: WBPaper00029055; WBPaper00049955
- nphp-1: WBPaper00025119
- nphp-2 (ANK_REP_REGION domain-containing protein): WBPaper00040842
